Organism: Arabidopsis thaliana
Source: Gene Ontology annotations
Aspect: molecular function
Evidence codes: IMP mutant phenotype

Genes annotated directly (1):
- HAK5 (high affinity K+ transporter 5): enables, IMP PMID:15347784

Further genes annotated to more specific terms (1):
- CCC1 (cation-chloride co-transporter 1)

GO term: potassium:sodium symporter activity
Enables the transfer of a solute or solutes from one side of a membrane to the other according to the reaction: K+(out) + Na+(out) = K+(in) + Na+(in).
Identifier: GO:0009674
Parent terms: is a potassium ion transmembrane transporter activity; is a solute:sodium symporter activity
Child terms with annotated genes: sodium:potassium:chloride symporter activity (1)
